MLXIP (MLX interacting protein) (part 1 of 5)
Homo sapiens, GTRD 20.06

Method: at least one ChIP-seq meta-cluster of the factor in the promoter, -1000 to +100 bp from the transcription start site

Bound genes (14766):
ENSG00000233058, ARID3A, BMP4, LOC105370532, CASTOR3P, TTLL5, CLPTM1L, NREP, TMEM108, ARTN, METTL14, ENSG00000232115, INF2, TTLL3, TASP1, CHMP2B, TCP1, NDUFA5, PSCA, JRK, DPP4, ENOPH1, CSRP1, ENSG00000277653, TRAPPC13,
WDR75, ARHGEF9, JUN, NINL, NPL, ECI2-DT, COL6A4P1, ABCB8, U47924.2, SEC13, ENSG00000225078, PBRM1, MAML2, ZNF214, TOMM40L, MRAS, CDK4, ENSG00000258941, CIAO2A, LINC01111, ZC3H12C, RBMXL1, ENSG00000271040, SNHG11, ATP5PD,
AGBL5, MYO1C, SNHG17, PSD3, PHC3, CBARP, LOC124904695, ZNF146, ENSG00000238279, RPL5P24, RNU6-135P, PAX8-AS1, CCDC88A, MTHFR, ENSG00000267604, PPT2, H4C5, PPM1K-DT, ENSG00000244541, ELF2, TRAF6, ENSG00000233664, AC099811.5, ARAP1, RMC1,
ZNRD2, CCDC13, ENSG00000250362, SMG1, MTCL1, ANKRD13B, ULK2, ESRRA, UGT2B7, ZNF549, RNF141, DNAJC14, RPL38, BOLA1, PPP2CA, VPS29, LOC105371240, CAV3, LINC01607, NPHP4, ENSG00000278526, S1PR5, VAMP5, BZW1, MAP1LC3B,
AC010997.5, AL359710.1, ENSG00000238045, HELLS, DUS2, ZNF318, GAPLINC, MLF1-DT, ENSG00000273046, MBOAT1, ASL, VWA5B2, SMIM20, ENSG00000234193, ABCA3, ENSG00000240006, ARHGAP4, SLC25A38, S100A3, MYO15A, RPL6, IRF2BP1, ENSG00000279691, LINC00327, AANAT,
C17orf67, SUZ12, ITPR1, AL162231.2, KCTD14, LINC01605, CBX4, PCNX4-DT, CHRNA1, CAD, CLEC2D, VGLL2, SNORD55, MIR449C, GOLM2, OBI1, ENSG00000182621, ZNF224, PRNP, WASHC5-AS1, DDX39A, TTC16, MAK16, CHD1, MOSPD1,
ITGAE, HTR5A, EMC3, ECHDC3, RASD1, SPRYD4, MIR3613, SHROOM3, TNKS, MID1IP1, SPART-AS1, ENSG00000260899, IGF2R, RAPGEFL1, KCNK7, NDUFA6, METTL25B, SCAMP3, ZNF567, HTR3E-AS1, RNF111, RNU7-136P, OTUB2, CLIP1, SOCS3-DT,
ZBTB47, AL021878.2, RIMS2, DPY19L2, FAM240A, NDRG4, AC003991.1, MAPRE2, ERBB2, DENND3-AS1, DRC4, ADAMTS5, CIAO2B, SUGP1, RBMS3, RALGAPA2, RARG, PALM, LINC01354, UBR3, LCDR, LOC124904048, NES, AC008543.5, TOGARAM2,
WDR83OS, DNAAF9, TRIM52, TBL3, WDCP, ZSWIM8, DHX15, POLR2G, MAFB, BCAR1, NALCN, GDPD4, ENSG00000267582, HSP90AB1, CGRRF1, PDCD6, AC006058.3, AK2, PTDSS2, HID1, ZFAND2B, ZDHHC1P1, ATP6V1G2, PTPRE, AL731577.2,
ATRN, MAPK13, PAK2, ENSG00000261045, ENSG00000277830, IGFBP1, ENSG00000271784, RAB4A-AS1, CCL28, ZBTB24, KDM4A, PHKA2, ENSG00000258503, POLR2H, ANKRD28, ENSG00000269026, RNF32, HACD3, SLC7A11, YIF1B, MED26, GARS1, ENSG00000267778, CCDC61, ENSG00000183055,
TNNC2, ATF6, MKS1, AC093732.1, ENSG00000272896, FST, ENSG00000268870, ENSG00000220204, EXO5, CIDECP1, JTB-DT, PANO1, LNCOG, RASGRP4, NUP43, ATG4B, PLXNA4, PTK2B, ENSG00000272865, ENSG00000215440, SLC45A4, HMOX2, SAR1A, CYB5R5, LOC105369728,
NHLRC1, PSMA3, ENSG00000258851, ISLR, SLU7, LINC02749, MED28-DT, MIR4754, MBD3, LINC02410, TRAPPC10, ATOH8, GCDH, ENSG00000246982, TSPAN10, C2CD2, ANKRD34A, ENSG00000251298, FKBP4, PTPRA, PPT1, INKA2, ZNF248, CUL7, PDK2,
IL5, CABP4, ALYREF, RAB23, ELF4, EPB41L4A, ENSG00000272459, NRGN, QSOX1, FOXRED2, LNP1, RPS20P9, CD47, LINC02449, HIRA, SLC38A12, TPP2, TCF7L2, POPDC1, ENSG00000251604, ENSG00000254170, LOC101927609, AUTS2, HNRNPLL, GNA11,
BFSP2, CAP1P2, SNRPG, LRRFIP2, WRN, AHR, HDHD5-AS1, ZNF862, LCAT, FAM161A, SSX2IP, HIC1, LINC01089, JUND, PSMA4, STEEP1, RNU5B-1, FMNL2, RAD54L, KLHL6-AS1, ACP1, DGKG, PNMA8C, CCN1, TSKU-AS1,
IQCK, AC131934.1, HIPK1, FABP5P3, AC074286.1, ENSG00000254762, STIL, BMS1, R3HDM1, EP400P1, CYC1, TNS2-AS1, ENSG00000214796, ITGB1-DT, BDH1, SNX16, RHPN1, MCTS2, TUB, FBF1, H2BC5, PSMB10, AC118755.1, UXT-AS1, ROR1-AS1,
ENSG00000254732, AL359979.1, PJA1, RGS12, ENSG00000260526, SNHG3, KAT8, AC087623.1, PKNOX1, SGK1, AP4E1, LPP-AS2, CFLAR-AS1, MFN2, BRD3OS, TTBK2, AC092422.1, PHF21A, KLHL9, QPCTL, TAPBPL, AC243571.2, TXNDC12, CASP2, CWC22,
EP400, ZC3H11A, TIGD6, HBS1L, PVT1, SLC75A1, RAET1L, SEC22A, COMTD1, UQCR11, CDAN1, ENSG00000229931, BUD13-DT, GSTA1, AC006581.1, TENT5B, LOC124901405, SCN7A, TRDMT1, NOTCH1, VCL, PTGIS, MIR7-3HG, ITFG2, C1orf159,
ENSG00000233860, DOCK9, ENSG00000253330, ELAC2, DHCR7-DT, CNOT9, ENSG00000273062, ATG3, SBNO1, MARCHF1, SDS, EAF2, EIF3M, VPS13A, COQ8A, FBRSL1, TKFC, LINC01950, ELP6, AL136309.4, RUSC1, CALCRL, BEST3, ENSG00000272869, GPALPP1,
MYCBP2-AS1, NDUFB10, CMKLR2, ENSG00000277320, MILR1, LCN8, MVP, TAF5L, KANK3, PHLDB2, ZNF410, ENSG00000271099, ENSG00000202360, H2BC18, HOMER1, FRS2, AL391069.3, ENSG00000224366, ANKMY1, PARP6, SPHK2, LOC124903587, MGRN1, G3BP2, EIF5A2,
PAG1, TMEM80, ENSG00000253549, ZDHHC8, JHY, TIMP3, LINC01970, AC026316.2, ENSG00000256925, LOC101929130, COL27A1, MIR4293, ENSG00000273049, SMAD3, IFITM2, COMMD9, BCAP31, AURKB, ZNF766, IER3, LINC01779, SBDSP1, FGGY, FKBP15, SPAG1,
GLTP, ZDHHC5, MTG2, RNASET2, DDX59, KRT10, SYNPR, AK4, INTS4, AGPAT4-IT1, H2BC4, HILPDA, STX11, MEGF8, AC242426.2, RNU6-531P, RBM17, DCAKD, EML4, ENSG00000271430, ITPKC, ENSG00000230955, NOM1, ENSG00000255949, SLC35F5,
CHRNG, LIMD1, ENSG00000258691, STAG1, ZNF337-AS1, PRPF8, RBM41, EIF5B, PXK, NRG1, WDHD1, MIER1, SENP1, REPS2, COA7, IFT74, G0S2, AC026770.1, HSPA1A, ITM2C, IGSF3, DVL2, KCTD12, ATG9A, DDAH1,
ADGRL1, ENSG00000253266, YTHDF2, TAF10, DMC1, HAUS5-DT, PPP2R5A, TMEM259, STAB1, VOPP1, SYT11, PHACTR2, SIKE1, APOA5, AASDHPPT, PSMB1, ARFIP1, ADAMTS9, SNAPC5, ENSG00000273721, ACOT11, RERGL, KANK1, CAP2, ZBTB10,
MED6, ENSG00000257808, ENSG00000238266, SCARA5, PACRGL, PLEKHA4, RCC1L, ATXN7L3-AS1, GADD45G, SRPK1, PIK3R4, IL18R1, PUDP, JAG1, AC016773.1, ANKRD6, AC064801.1, TNNT2, RNU6-92P, LRWD1, ENSG00000236751, SNX9, COL18A1, PEX11G, ENSG00000256514,
CNOT11, RPS27, PTPRG-AS1, GGNBP2, ENSG00000253917, COQ10B, ENSG00000260148, MSTN, AL358473.1, AC018521.7, LRRC40, LINC01273, SIK2, POMP, DCTPP1, ENSG00000228801, DRC8, ADGRG6, MIR3178, PYGB, BCAS4, TGFB3, VASN, SRCAP-AS1, DMAC2,
FGFR1OP2, CHN1, MTM1, AC010542.2, HENMT1, RPL23AP82, SKIC2, ABCG4, ENSG00000275372, ENSG00000224441, ZER1, PRELID3B, ARL2BP, GPX8, HSPBAP1, SSBP4, STARD7, ELF3, EXTL2, PPFIA1, SYS1-DBNDD2, ZFHX2, NDUFB5, DNAJC9-AS1, POLE,
KAT5, WNT10A, PPIH, LINC01108, VAMP3, ENSG00000255432, AC093248.1, MYL2, RFC5, FAP, PYROXD1, HSD17B1-AS1, ZNF692, SLC30A9, NR2F1-AS1, CCDC159, ENSG00000251396, RAB12, TMEM50B, DALRD3, AMDHD2, MRPS21, KPNA5, ISCA1, C5AR1,
ENSG00000229751, ENSG00000256030, VPS26B, TOB2, MAPKBP1, MRPS24, CCDC15, TBC1D30, CORO6, TSSK3, RNA5SP499, LYSET, IAH1, ENSG00000258754, TSLIG1, LINC01483, LOC124903670, BCS1L, THADA, AGT, BTRC, CCDC88B, CA11, MALSU1, CCDC9B,
CEP350, EPS8, BCAS2, PTPRM, ENSG00000230530, TAOK1, KIF2C, ACAD8, B4GALT3, GTPBP4, ZBTB37, PCYT1A, RAET1K, TRIB1, DDX47, EPS15L1, TRIB2, CRNKL1, MEDAG, GAD1, DYNC1LI2-DT, NOPCHAP1, C20orf141, CTDP1, RNU7-27P,
DPF2, IGF2BP2, LGI4, ENSG00000235595, ENSG00000237879, TAMM41, ACAD11, HOXB5, TMF1, CHCHD5, ENSG00000249846, SGSH, TENT5A, HYAL3, DENND6A, SS18, MIR6500, SHD, KANSL1L, CPED1, LRRC1, XPO6, HACL1, ENSG00000245261, HELB,
NCS1, PKNOX2, PLCD4, CCDC80, PBX4, RPS28, GPR162, EBLN3P, DBR1, ERCC3, TNFSF13, ENSG00000237137, FRG1HP, SEMA4B, GAK, TMEM14C, ULK3, EDEM3, MACIR, GLIPR1, CRTC3-AS1, RADIL, VEZF1, ALDH1A2, ENSG00000214812,
XAB2, PYCR3, RASGRP2, MYO5A, ENSG00000236527, CHTF8, PIDD1, EML5, TRABD, MEOX1, RNU6-369P, GPN2, PPP2R5E, RNH1, CSE1L, CCS, PPP1R7, ATP5PB, ENSG00000249312, TMEM123-DT, LIMD2, MYLIP, TMEM230, TMEM184C, MKNK1,
NKIRAS2, RAB43, TNFAIP2, BX322234.2, ZNF580, SIDT2, COX20, SNORD2, CAPN5, TECPR2, NME4, SVIP, ARHGEF3, NKRF, HPSE, RAB8B, GTF2IP12, ZNF345, DGAT1, NUP133, ENSG00000181222, RYK, ADGRF3, ZNF136, TMEM201,
SLC7A8, C5orf46, MECR, ENSG00000250634, SCAF11, C2orf69, SRSF9, LOC101928893, IQSEC1, ROM1, MORC3, LINC02015, INMT, TLCD1, NXPE2, ZNF644, COQ9, CDC42EP1, C1QTNF1-AS1, ZNF730, TTC39A, PSORS1C1, METTL2B, SNAPC2, ZNF491,
BTN2A1, AC092807.3, ZNF500, MDM2, AL022313.2, ENSG00000225981, GOLT1A, ZNF688, AC009163.4, RNF41, MKLN1, GPATCH8, FAT1, MYO19, SYNJ2BP, RPL29, PIK3R1, AC115618.1, SNORD45C, RPLP2, ORMDL3, ENSG00000274430, PLAAT5, EGLN3, EXOC8,
HERC2, TRIQK, ZFAND3, ENSG00000259235, AL023881.1, ENSG00000227773, ZNF765, ENSG00000255327, ENSG00000271380, TNFRSF11B, SEPTIN7-DT, ENSG00000260735, ARSJ, LGALS3, ENO1, WDR59, NELFCD, PCBP3, PSMB6, SLC29A3, RNF10, CLDND1, LSM6, ENSG00000111671, EGFLAM-AS5,
TGIF2, FAM131B-AS2, ENSG00000267360, SLC5A3, ZFAND2A, STK36, AC092839.2, MIA3, SPSB3, ESRRG, ODF2L, LOC107984948, MYL6B-AS1, ENSG00000255533, LINC01587, CFAP20DC, PDZK1IP1, APOBEC3C, TUBG2, C4orf36, RABGAP1L, ANPEP, SAMD14, HLA-C, CDK12,
MBTD1, NQO2, LNCATV, ZNF784, ARMCX1, KIF16B, RTF1, CAPN15, HAX1, FLVCR1-DT, ENSG00000260233, AC067960.1, SORBS3, RPL41, MRPS28, AP1AR, IRF1, SPACA9, ENSG00000235151, PARD6G-AS1, MAPT, CEP97, ENSG00000265257, SHANK2, GNPNAT1,
SDCCAG8, ENSG00000226386, LOC105369558, DYNLT1, DDIT4-AS1, ENSG00000203546, PLEKHG4B, OSBPL3, ZNF444, SET, AC009093.4, AL021707.5, LINC00687, CDKL1, MIR320A, RCAN2-DT, ENSG00000254610, UBE2J2, ZNF768, FYCO1, NDUFB3, SPTAN1, MCCC2, BPHL, CLEC16A,
CREB3L1, IFIT3, SMARCAL1, PLEKHO1, RCN2, CPS1, LOC105372988, CPEB3, ANKRD2, AC108449.3, FSD1, CCDC86, CHAC1, AP005329.3, HMMR, DIAPH1, ENSG00000260572, SNRPB2, NLRP14, ZNF587, SPINDOC, UQCRQ, ALG10B, PIGBOS1, MINK1,
COL11A1, ZNF83, LOC105370921, SNORD12C, VMA12, GNL2, FEM1C, AL161785.3, PDCD11, RPS15AP23, TMEM182, MYORG, MYOM1, INTS1, ZNF653, PABIR3, AL353708.3, ZNF260, IQGAP1, AC083843.2, TSC22D3, COL1A1, PIPOX, ENSG00000124593, ADTRP,
ZNF112, NIP7, UQCRB, ANK3, TFE3, BIRC5, TRAPPC6A, ACTA1, PPP6C, AKAP9, FANCM, FUBP1, ENSG00000232065, SRFBP1, GID4, SF3A1, MRPL2, PPCDC, SRRM1, SP4, TTC23L-AS1, LGALS1, EPHA4, ENSG00000267375, CSGALNACT2,
PTBP1, COX4I1, SEPTIN11, MRPL28, CRK, SH2D5, RPL26L1-AS1, SLC43A3, ENSG00000230866, ENSG00000279491, ENSG00000253603, PEX39, PITPNA-AS1, ZNF182, ARHGEF18, GCHFR, SAT2, ENSG00000280042, RASSF4, MON2, PBX2, MGAT1, RPUSD1, MAF1, TEX38,
RHOA, NOTCH2, MIR4435-2, APOL6, MFF-DT, GATAD1, DNM1, RPL36P10, ATP2B1, RNU6ATAC32P, LAMA5, AAMDC, RFNG, IFFO2, ATP6V0E2, BX284668.6, AC108134.2, ARMC9, MIER2, PIM1, MATN3, INPP1, ZNF140, H2AC17, MBD4,
MRPL53, STAP2, AC012531.1, ZNF594, RAB18, PLK2, CNIH2, RHBDD2, ENSG00000230400, CDKN3, SCAMP1, ENSG00000203709, THAP10, AC068790.3, PIP5K1C, ZC3H14, STAMBP, HINT2, AKAP8, RRBP1, ZNF90, TMEM120B, EPHA1, PTPA, DYNLT3,
PEX13, MIR3921, C2CD4D, Y_RNA, ENSG00000256566, NARS2, ENSG00000258529, KATNBL1P5, HRC, EIF1AY, AL139035.1, BRPF1, TMCC3, RPL36A, ATF6B, PPIL4, NADSYN1, SAP30, SMYD1, LDB1, CTXN1, ZNF143-AS1, ZNF213-AS1, PFKFB2, RELT,
PPP1R12A, ALS2, SH3YL1, AC023790.2, ENSG00000196826, TRAK2, EIF4E3, ENSG00000176700, HACD1, NTRK1, PSMG3-AS1, IBTK, TMEM30A-DT, CDC27, MYO1G, GFPT1, ENSG00000203761, GMPS, ATF7-NPFF, LRP10, TIPARP, KNTC1, KDELR2, NDUFB4, PEX5,
AGAP1, GALNT18-AS1, AC090409.1, SLC25A12, SMAD2, MIR4645, MAPK1, HSPA5, WDR31, AC096992.2, COL16A1, XPO1, SLC12A6, FAM120A, IGFBP5, GOLGA7, DMAC2L, KMT2B, MIR7-3, ENSG00000248161, EBF1, AC079313.2, TPRG1, TP53I11, FARSA,
LOC124904795, ADAMTS7, MYO18B, OTUD6B-AS1, ETV6, LAPTM4B, NAA16, IDH3B, OAT, AC132872.1, METTL3, ENSG00000251079, CTDSPL, MAPK6, GRIK4, PRKY, FHL2, ARL15, HAPSTR1, CLCN5, FHIP2A, HSPE1-MOB4, ENSG00000260057, DHRS11, RECQL,
ENSG00000235910, ACAN, ADM, ENSG00000283618, FARS2, FHL3, UBA52, AC068205.2, ENSG00000256206, FBXO10, ZNF221, NMBR, IST1, RAD1, SLC11A1, DPP3, MIR1249, PALLD, ENSG00000231648, CCDC158, HIPK1-AS1, UBA3, SYNE1-AS1, ANKRD54, ENSG00000186940,
ENSG00000283515, MRPL39, EOLA2-DT, SPATS2, DNAH5, NANS, HSD3B7, CTNNB1, ZBTB6, DOCK8, ZNF639, PCARE, GRIP1, FERMT3, LOC400627, AL031666.3, PTP4A3, KCNQ4, AC116021.1, NAP1L1, AC009812.1, POLL, KDM3A, APMAP, ENSG00000258384,
RCC2, AP1M1, CDH15, AL365436.2, ENSG00000272894, ENSG00000260007, PDLIM5, ENSG00000237980, SNORD15A, DENND5B, HERPUD1, ENSG00000258082, SHTN1, PTGFRN, OSBPL10, TAX1BP1, DLGAP5, WWC2-AS2, LOC100288637, JAK2, EPN1, HMCES, NDUFAF1, LOC124900193, ENSG00000254310,
SNHG7, HYLS1, AL360012.1, AP000864.1, NDUFB1, ATP5MGP3, SNORD26, FAM227B, TUFT1, SART1, OTUB1, STX4, ARPC4-TTLL3, ZDHHC12, MRPL48, ZNF148, POLR2F-AS1, ENSG00000228175, C1orf141, PLA2R1, KIAA0930, PHF20, AC012368.1, PWWP2A, SNF8,
ENSG00000228288, RPL21P18, BDNF-AS, LINC00856, GTF2H2C, H2AZ1, PRDM10, COX19, CAMK2G, IFT27, AC087239.1, STX6, COMMD8, KYAT3, ZNF627, CIT, C3orf18, TOMM20, ARHGEF11, CHMP3, SAMD8, SH3BP5, ESCO1, FBLN7, SLC4A1AP,
SACK1D, OLFML3, CDK1, ZNF529, NORAD, ZNF394, LOC105377134, POLR2I, GPNMB, AC001226.1, TMEM41A, EXOC3L1, MIR545, C20orf204, TRIP13, AC096745.2, SMURF1, ZNF436, TRAJ61, AP005264.1, CALM1, AC108449.2, AL162412.1, WWC2-AS1, CFAP210,
BLOC1S1, FDPS, OSBPL7, UBE2B, ORC5, ENSG00000249673, HSPA4, PLD2, PIGQ, GUCD1, AC099508.1, ENSG00000188086, ENSG00000234614, RPL9P30, OBSCN, ACP6, RBM26-AS1, RETREG2, ENSG00000273167, BBIP1, DDX52, PARP9, SYNC, ACP2, CCDC106,
ENSG00000277502, AC011601.1, AP006287.2, LINC02321, MIR548H5, VTRNA1-3, KPNA1, IKBKG, SASS6, PACRG-AS1, ZNF808, SLC6A8, DLG4, OSGEP, CCDC89, NET1, AP001107.3, MT-TF, PIF1, CLCF1, ENSG00000260992, EPC1, TSHZ1, PIP4K2B, COL19A1,
ATP6V0CP3, GMPPB, C19orf53, NDUFB7, SLC10A3, NACC1, DIMT1, ENSG00000224671, SIRT1, POLR1B, B4GALT5, S100A10, C19orf25, XDH, AL035701.1, ZNF286B, DEPDC7, KLF3, PLA2G6, IFI44, TP53BP2, LOC101927018, ST13, CYP2U1, WDR87,
WDR19, LDC1P, ENSG00000270435, ENSG00000259827, PBXIP1, ABCC3, SMG6, UCN2, NUB1, COPZ2, SCN8A, ATAD2B, AC007950.2, RC3H1, AP003419.2, YAP1, NACA, RCBTB2, SULT6B1, ENSG00000270842, EMSY-DT, GZF1, SLC12A9-AS1, TSC2, TM4SF19,
CELF1, FXR2, PRH1-PRR4, RRAGB, MIR199A1, LBH, TK1, CD99L2, ZNF84-DT, ENSG00000237550, AC104063.1, ALDH6A1, MSTO1, RNU6-378P, LMO7, TMED7-TICAM2, GPR146, RNF181, ENSG00000267827, H2AC16, PRC1, SULF1, GTF2F2, MYPN, ENSG00000229291,
TRAF1, DGCR2, AL359182.1, ENSG00000246560, CAAP1, LCA5L, TSG101, FAM218A, TMEM38A, TOM1, ZDHHC16, WDR82, SFSWAP, WDTC1, PREB, FOXN3-AS1, ZNF737, AP1S1, RNF121, LINC02643, KRABD3, LINC02831, SLC25A28, RNVU1-3, CATSPERT,
AC134043.2, PDLIM2, EYA2, VPS13B, LINC01730, SP110, MIRLET7I, SNX6, FBL, AC015912.3, AC144450.1, ENSG00000272647, NEUROD4, DYNLT2B, ENSG00000232202, HMGN5, QRICH1, GPR3, IFI16, PGAM5, CEP192, ANKRD37, GPRIN1, MAP2K6, PROSER3,
AC092143.2, ITFG2-AS1, SMS, PROK2, METTL22, SNORA21, ENSG00000237352, MAP3K8, FKBPL, LINC00910, AC000067.1, FAM229B, TGFBI, TMEM141, AC092117.1, ENSG00000176912, LINC03125, KSR1, PDGFA-DT, PIP4K2C, NPM1, HYAL2, CSNK1D, FBXO7, CASP3,
BEND6, MTX2, STAU2, TMCO1, FOXO3, PLRG1, EPM2A, CTBP1, SNORD54, ERP29, ZNF490, RASA4, DACT3, FZD9, NOL10, ZCWPW2, CAPZA2, KLF16, TAF1D, ZSCAN30, NPTX1, RPL22, ENSG00000247735, CFAP20, OSER1,
CRY2, BCL2L12, TRAJ7, SYNPO2L, ATP5F1A, PIGN, WDR24, PFKP, ENSG00000114374, ENSG00000279799, ZSCAN22, DGKA, SLC38A10, ENSG00000237021, AC008897.2, ZNF420, B3GALNT2, UBE2D1, ENSG00000268230, ENSG00000226659, BIN1, GRHL1, ENSG00000267120, NFS1, NFE2L1,
LINC01271, ENSG00000280607, KRTAP1-5, UGCG, AL022328.1, LAMA4, RNU6-430P, ENSG00000244627, DIP2B, MAGOH, LOC105369167, PRICKLE2-AS3, ADAR, METTL1, SLC38A2, ZNF281, SRPK2, TBC1D12, LSM10, PCMTD1, AC008750.5, TMEM177, HNRNPAB, MAP4, ENSG00000234350,
AC121338.2, LINC01455, FLOT1, ZNF431, CFAP36, ENSG00000272662, H2BC14, LOC124900256, AKIP1, CROCCP2, PHC2, SHB, CPSF3, PGBD5, IL32, RBBP6, INO80B, MAPK12, ARHGDIA, MORC2, KDM4D, PA2G4, TCAM1P, CSNK2A1, TMEFF2,
SELENOO, CDH2-AS1, MLYCD, CHIT1, RPL7AP6, SLC25A4, COPB2, FNBP1L, ATP11B, TSTD1, PMEPA1, SNCB, CCAR1, HPF1, ENSG00000258074, PALM2AKAP2, ZFYVE26, SLC22A4, TLN1, CMTM3, AP2A1, SYNJ2BP-COX16, ILKAP, AC005355.1, RNU6-263P,
CCT5, MYL9, RRP1B, AC007881.3, ENSG00000270604, SDC4, CNOT4P1, IPMK, MIR5189, AC016257.1, LINC00652, ZFP91, SMC5, ENSG00000280129, DHRS4-AS1, PPP1R3G, ENSG00000280160, BLOC1S6, NAA35, COP1, ENSG00000279257, CEBPG, WWP1, RANGAP1, ACHE,
NKIRAS1, COMMD4, BRD7, DCLK1, ENSG00000272277, MT-TW, NRP2, FKBP1A, AC025423.1, HSP90AA1, ARPP21, WDR44, LOC102724023, ANKRD16, APLP2, HELZ2, PPP1R15A, LOC105376060, CTR9, PSMB4, ARFGEF2, ENSG00000250938, SYF2, SOX11, DBNL,
MRPS15, ACSF2, ENSG00000249743, CEP83, ITPRIP, UBE2K, DACT1, SHQ1, ZNF836, NFKBIB, SPIRE2, GTF2IRD1, RPAIN, NIPAL2, RSF1, MECP2, AC110285.6, CSTF1, LPIN2, AC124276.1, GTF2A1, ZNF530, NRROS, CRTC3, DAND5,
ZNF280A, IGFBP6, KIF1B, ARL17A, PLEKHF1, HABP4, SIM1, NCEH1, PUS7L, Z93241.1, PLA2G4B, DNAAF8, HTT, NECAB2, EXOC6B, AC053503.5, ATP6V0D1, TKT, GET4, AKAP6, ENSG00000268061, LRRC14, ENSG00000229766, ADAM15, UTP14A,
RASA1, ENSG00000266929, ENSG00000253379, ENSG00000182257, ENSG00000268364, RSPH3, IRS1, ENSG00000264187, PFDN1, PSKH1, CRYZ, LINC03099, TPM2, ITGA3, CEP83-DT, SDSL, LMTK1, SESN3, RNPS1, B3GAT3, ENSG00000257221, NUTM2B-AS1, ZNF850, EMBP1, MIR6089,
SPTSSA, OGA, STEAP3, PSMC3, SUOX, OXA1L, WHRN, SMYD5, ZFTA, RNASEH2B, PCBP1-AS1, AL513320.1, MYMK, CNIH4, TMED5, RPUSD2, AL160313.1, PSAPL1, NRAS, UNC80, GPSM2, HSDL1, RANBP1, ATP13A3, MIR4727,
PHF12, TMEM232, AFG1L, ENSG00000266969, ENSG00000228782, PDCD5, OXR1, PRXL2B, POGK, ENSG00000227702, PRPF31, FZD7, CAB39L, C4BPB, ENSG00000260249, LOC101927687, ENSG00000231909, CUL4B, HACE1, ARPC5L, PLEKHD1, HERC1, PCNX3, TMEM53, NID2,
AC068790.2, ORC1, SUSD1, BRMS1L, ENSG00000234494, TLK1, RRP15, ZNF697, DNASE1L1, PDHB, CARF, ENSG00000264772, APOBEC3D, YDJC, HMGA2, NDST1, SF3B6, SLC17A5, ATP8B4, RBM7, SLC2A4RG, CPLX3, CEP85, AL035427.1, SLC1A4,
ENSG00000223653, PCDHGC5, LAMTOR4, ERGIC3, EEF1A2, CGB7, PKIG, ERFE, IDS, FOXN3, NKILA, AFP, INPP4B, CDK2AP2, ATF7IP, HDAC7, TMEM132A, ENSG00000255377, ADGRB2, TMEM169, MED25, RXRA, DBP, ZNF8-DT, ENSG00000204055,
RELL1, ATP5F1E, ZNF596, GRAMD1C, ENSG00000243491, MIR5093, SQLE-DT, BX323046.1, ENSG00000247570, RAB21, FOXK2, CENPH, EIF4E1B, DCN, AC114956.3, GNB5, PSME4, ZBED8, CKM, EMP1, ENSG00000231369, SRL, ARFGEF3, PLEKHA7, C1QBP,
YWHAB, PEDS1-UBE2V1, FGF18, TAF15, LOC100131041, MRGBP, UFD1-AS1, CAMK2D, NINJ2-AS1, TMEM216, ANKRD55-AS1, RFXANK, VRK1, ZNF71, AL162258.2, URI1, CMAS, LINC02980, ENSG00000262481, AC127496.3, ZNF32, ENSG00000268279, VEGFB, SCAMP1-AS1, RILPL1,
CENPB, VCAN, ENSG00000277142, AC009961.1, CLCN3, TBC1D25, LINC01278, LOC124903523, CEP57L1, KCNH6, ZNF101, SEMA4C, C1S, RNU2-4P, COQ7, EFCAB11, RAB3A, RNU6-1, DDX39B, MTX3, ZNF638, PSMA5, ENSG00000229388, AC013394.1, TDRD3,
B4GALNT3, CENPQ, SKIDA1, DNAJC30, PLEKHA2, AC084211.1, PSMD8, SNHG10, KBTBD4, TRAJ31, CCDC112, L3HYPDH, CDRT4, GGCT, WDR48, LOC100128993, RND1, AL160291.1, NIPBL, CCDC28B, SNHG20, WASF3, HDAC4-AS1, ENSG00000249057, RTF2,
CRIM1-DT, GORASP2, NCBP3, RAB28, NME1, ENSG00000282996, SDR39U1, RNF103-CHMP3, ENSG00000272752, ENSG00000226200, MRPL49, GPR173, CAST, SMAD3-AS1, ENSG00000251569, DPP8, LDAF1, AC096736.1, CWC27, CDK13, AC108058.1, DUS1L, MAGEE1, PELO-AS1, SMAD6,
TRIM75, DNAH17, TRAPPC2L, RPP40, BORCS7, MIR4522, XIAP, RALBP1, MPP4, HOXC4, PPP2R5C, PNRC2, FAM81B, CD63-AS1, LOC124900275, EZR, XRCC4, PAMR1, KNOP1, MNT, MIR4503, CSTF3, DENND5B-AS1, QARS1, LURAP1,
AC012065.1, HSPBP1, LOC100506235, SLC25A29, INTS5, POLR1G, DICER1, TFRC, RNVU1-4, SEMA3A, RAB3IP, SIPA1, XRCC6, ZNF775, PTP4A1, SLC7A1, TUBGCP6, BHLHE41, TRPC4, AKT2, ZC3H13, ZNF24, ERC1, MRPL40, FCRLA,
COX16, MPP7, AC233992.3, DDB2, MIPEP, AC008608.2, HSPB3, ENSG00000277072, LINC02722, FAM76B, TMEM209, KIF22, ADCY9, PYURF, RBM24, POLRMT, KRTAP5-AS1, SNAI3-AS1, ADGRE5, CYB561A3, DDX21, IGDCC4, RBFA, CACFD1, DLX3,
PTPRK, GTSF1, ENSG00000232983, DDX50, ENSG00000232044, RMI1, ENSG00000272259, AC009560.1, HOXA5, RNF139-DT, GANAB, CCT6B, CCDC184, TMEM237, TRIM47, ISYNA1, ENSG00000249755, SIRT3, AL049840.5, MEAK7, S100A6, ENSG00000170919, LYSMD2, TRIM26, FITM2,
IDI1, FBH1, FRMD5, AZI2, TRPV3, TEF, ENSG00000258325, SPRYD3, SLC4A4, THAP6, GINS4, AP2S1, RUSF1, RABL2A, FXYD5, AC093152.1, CEP170, ENSG00000258881, CCDC150, HSPA12A, BRF1, ENSG00000253105, PTMS, ENSG00000279450, CCDC110,
ZNF436-AS1, RABGGTB, ALG6, TFDP2, SMARCA5, TUBGCP2, MBD2, FGF8, TOMM22, DOCK1, TWIST2, LINC02458, SERHL2, EID2B, AP3S2, NPAS2, GBA1, ATP6V1H, ARHGEF6, TNNI1, TCP11L2, HCG15, NOD1, MRM2, RNF38,
MLX, FLYWCH2, SLC22A11, SYT17, STN1, IL10RB, SAP18, VPS45, SERF2, C12orf75, FEN1, PXN-AS1, ZNF292, MIR4638, MYO10, PUSL1, IL4I1, PPFIA3, RGS14, NID1, HSPA1B, CDRT15P3, TCEA1, DNAAF3, LINC01623,
SHPK, AC078962.1, ENSG00000273179, SNHG5, MYZAP, PFN1, ACOX1, ZNF81, ATP8A1, HJURP, ENSG00000267002, MRPS16, SUGT1P1, PGK1, UBAC1, TBC1D2B, GTF2IRD1P1, PHGDH, CIZ1, ASF1A, GSAP, TSTD3, APP, LIMK2, MIR6860,
LRCOL1, HYCC1, ZNF256, SLC35F6, EPPK1, TTC7B, LIPA, COXFA4, JADE1, CNOT12, RETREG3, SMPD2, SLC8B1, ATP5F1D, LINC00547, RFX3, TMEM109-DT, ZNF473, NGF, HIF1A-AS3, AC034187.1, MRPL17, PLSCR3, EXD3, STAT4-AS1,
MTND5P8, SLC39A8, GMNN, AC069185.1, BRMS1, ABCD3, MYCL-AS1, NLN, INAVA, PARGP1, SYCE2, MAST4, PKP3, MPND, RFX1, AL359711.2, RAB3IL1, PNKD, EFNA5, ZC3H4, FBXO43, FNBP4, CDCA5, SPATA1, UBXN6,
TMBIM1, TRPC4AP, RPS3, ARHGAP26, ARL4D, TESK1, MFSD6, RPS7P1, YME1L1, DDX19B, MAF, KCNQ1, C6orf62, GRK6, LSM5, RC3H2, STXBP1, SLC38A2-AS1, ENSG00000265818, AP000692.2, PLBD1, SLC4A7, B2M, MAT2B, SLC35B4,
ENSG00000279715, NFE2L2, AP006621.1, CIC, SLF2, RNF216, PEPD, SNORD27, FBXW4, NME1-NME2, LOC124900430, ENSG00000259467, TMEM43, FBXO34, NMNAT1, GOLIM4, SHKBP1, PRRC1, FZD1, ZNF507, AC105137.2, TRD-AS1, EHBP1, PLA2G4E-AS1, NPY1R,
AC121338.1, PLCB4, AC008083.3, Z99943.1, RHOF, RMDN2, PIRAT1, ENSG00000256632, AC009269.3, RTN2, CDCA7, ARHGAP31-AS1, ENSG00000144455, AC110769.2, NR1H3, TIMM10B, TTC3, SMPD3, TTC17, GLUD1P3, CPNE3, CFAP77, SGTA, ENSG00000213297, MRPS25,
LINC00941, RNU6-117P, CAMK2B, PPP6R2, RASSF7, ABHD14A-ACY1, C1orf167, RBM14, C19orf38, LRIG1, ARL9, NPR2, PLD6, NFXL1, CSMD2, BCL9, ENSG00000259753, TIMP1, ZNF776, THAP3, ZNF684, MT-TR, LOC124902108, BICD1, DCTN1,
AL035404.2, SOCS7, CACNA1D, TLE5, CASP9, PGBD4, ABHD17B, NUTM1, CLCN4, HES1, CEROX1, CLSPN, ZNF30, BAHCC1, PLAUR, ENSG00000257953, ENSG00000279708, ARL14EPL, CDC23, LINC01315, PIGK, ITGA11, ZKSCAN4, ENG, RNU5A-8P,
MOCS2-DT, MFF, DCP1B, PIH1D2, BIRC6, AC006449.6, TBC1D15, THPO, PUS7, RLF, ADCY7, AREL1, JARID2-AS1, ADNP, ANAPC10, AL137009.1, UBA2, WRAP73, ENSG00000261832, POLN, MRNIP, SORBS1, ANKRD22, ENPP3, MAP3K5,
PRPF19, NDRG3, ADAM17, ECE2, RAB35-AS1, FZD5, FIBIN, TTC14-DT, BTF3, ACTN4, PGM1, ACTR2, ENSG00000248288, UFL1, ELMO2, DESI2, CCNH, MARK4, SRRM5, KCTD18, RAN, EN2, ARHGEF19, ZNF543, KAT7,
AC022509.3, PLAG1, AC118754.2, TOP2B, LHX2, SEC22B, LRRC41, PPTC7, EPRS1, LASP1, DNAJC18, AC018653.3, BDP1, SLC27A4, CDK11A, ENSG00000254842, TACC2, PARD6A, MRPL50, FAM151B, COG6, ENSG00000239985, BICRA-AS2, ENSG00000279086, ABHD5,
FOXD1, KLHDC8B, TRIM14, ENSG00000233581, SSR3, ZNF568, SLC25A32, RFTN1, CMTM6, SS18L2, ENSG00000226435, TCP11L1, HMGCL, NSMCE1-DT, WFDC21P, MYF5, ENSG00000270149, ENSG00000106540, AC244453.2, STARD10, CACTIN, ARMC5, ENSG00000272980, RCHY1, CHLSN,
TAPT1, NEURL3, ENO3, AL162171.1, NOL4L, ENSG00000214890, MIR567, KANSL1-AS1, EIPR1, AC009486.1, AL355483.2, MORF4L1, SLC25A22, PABIR2, PRPF40A, LINC01431, SUPT20H, MTF2, EARS2, DDX27, ENSG00000267852, TIGAR, PMPCA, PAWR, ZNF502,
ENSG00000272663, DDA1, SSBP2, ACOT2, ENSG00000213228, KRIT1, CASC3, EIF4A2, KCNF1, ENSG00000235021, AC138956.2, KIF14, BICRAL, ENSG00000228839, HSF2, HIBADH, SUV39H2, ABCC10, CCDC47, ENSG00000261691, DEXI, ENSG00000237557, SEC14L2, SMARCAD1, MIR1225,
AC099509.2, NT5DC3, UBAC2, HEXIM1, RNF167, RNF157, ENSG00000283321, CDYL, RBM26, ITGA7, AL645941.1, SLC25A6, RBBP7, FIG4, ANKAR, ROCK2, TNFRSF10B-AS1, VPS72, MAGI1, MRI1, ENSG00000261884, ZSWIM6, DCAF12, RN7SL774P, SLC51B,
RNF217, FBLN2, AMD1, CDH1, LOC105372424, ANK1, TPRN, ALPK1, RBM38, RN7SL160P, DCUN1D3, FAM86KP, ENSG00000260498, KCNH1, LYPD5, RNU6-1031P, MRPL44, NPAT, ENSG00000215790, ENSG00000269014, IP6K3, XYLT1, ZNF358, ANKRD9, AP2M1,
ZNF624, OXSM, AP003068.1, POLR1E, WSCD1, ATAD5, ANXA2, PFKL, ENSG00000248821, GLIPR1L2, KNSTRN, SLCO4A1-AS1, FASTKD4, TMEM68, BSDC1, SH3TC2-DT, NDUFA9, ARL4A, RAB13, CARM1, NDUFA10, EP300-AS1, MAPKAPK5-AS1, SH2B2, SH2D3C,
NSL1, FANCB, NISCH, RBM4B, LOC124904411, MKNK2, RPS2P10, CHAF1B, ENSG00000279539, MSANTD2, PPA2, SCARB1, TRAF2, DUSP16, PTPN21, GLRX3, CAPZA1, EIF2S1, ENSG00000258179, USP1, TGFBR1, POLR2E, ENSG00000267340, NR1D1, H2BC16P,
TRIAP1, AFAP1L1, CIMIP6, MVD, ITK, LRRC20, NSMCE3, TRA2B, LOC124903852, ZNF329, AC051619.8, LITAF, ELOVL6, DARS1, FRMD6-AS1, AC007834.1, HBP1, RNU6-821P, AC069148.1, ENSG00000256500, AC012508.2, UBE2H, ENSG00000224614, RASIP1, ATAT1,
MEX3D, AC124067.4, HOXC10, RAD51B, ARMC7, NDUFB2, ACTN2, TEX9, UBALD1, GSTP1, ENSG00000267764, GDPD1, B3GNT4, SLC25A42, MIR3912, APOL2, ALK, CSRNP2, KBTBD7, SOX8, AC026803.1, DUSP7, YAF2, NANOS1, RBM15,
NANOS3, SYNPO2, SLC22A17, EXOC3, SERINC4, RAB5IF, PARP2, NPEPPS, ATRNL1, RDH14, PANK3, RNF44, UTP20, USP46, ENSG00000230385, BTBD3, CAMTA2, DCP2, SMCO2, ORAI1, FKBP7, ENSG00000231770, NACC2, INKA1, PET117,
ENSG00000267228, DGCR6L, CIMAP3, GABARAPL1, SLC16A1, SARS2, ANKRD35, DYRK1A, UTP4, DBI, C2orf76, ENSG00000258689, ENSG00000217643, NCAPG2, MLEC, RNF126, AL590666.1, MYO5B, SNRPA, CCDC97, NPC1, DPY30, CPEB2-DT, CSRP3, DZIP1L,
ENSG00000276991, AL512625.2, SNW1, RALGPS2, GATAD2A, LYNX1, LRRC14B, DOK3, ENSG00000260093, PDPK1, ADARB1, AC026471.1, MLXIPL, ANKRD46, RN7SL454P, KAZN, GNL3, CDC14B, TBCC, FMN1, DRG1, RAD21, ENSG00000266373, PTP4A2, RETSAT,
MIR6853, PRSS12, BST2, HEXIM2-AS2, ENSG00000215367, ANKHD1-EIF4EBP3, PARP3, AC099550.1, PRKAR1A, XKR6, MCF2L2, NECTIN1, LINC03048, VPS8, XPNPEP1, RDH10, ENSG00000279809, FOXA3, MAP2, NR2E3, YEATS4, FNIP1, RPGR, BAHD1, MVK,
ENSG00000228432, WDPCP, HDAC3, ENSG00000259544, NIFK, SLC39A10, BUB1B, TMEM231, ERCC6, PSMG2, TSPAN31, SMURF2, IL5RA, ZNF791, STEAP1, NSUN2, LOC101929536, RHNO1, SOCS4, CDKN2D, LRRC47, USP19, RNY4P37, FBXO9, OTUD7B,
RN7SKP276, CNOT8, LINC02175, ANKLE2, RN7SKP235, UBE2R2-AS1, RNU6-1276P, ENSG00000105889, SLC6A13, JMJD7, COQ2, SEPTIN1, DAXX, RBKS, GPD2, EIF2AK3-DT, FAM47E, ZNF600, AFMID, INSIG1, AC004917.1, RPSA, ENSG00000236200, PRPF4, ADPRS,
ENSG00000249679, MRPL36, TXN2, METTL8, MIR181A2HG, ITGB6, ENSG00000215483, TTC13, TP63, SYVN1, GNE, LRRC59, AC027031.2, AL033528.2, ENSG00000233797, CFAP61, AC117394.2, SNRNP35, ENSG00000226193, AC004156.1, LRP11, RPS3A, RAP1GDS1, RNU1-2, SSB,
TIGD4, LINC00471, LAP3, SCN1B, SSR1P2, ZNF433, CDK6, ZNF226, PHF5A, SNORD48, CAPRIN2, FCF1, ENSG00000178636, ENSG00000257065, HEATR6, LIPG, LOC124905068, DOK1, GIT1, DKFZP434A062, PIGT, CIPC, NUDCD3, ZNF497, CLASRP,
TIGD3, UMPS, KCNIP2-AS1, ACTN3, ENSG00000064489, SETDB1, ZNF252P, ACTA2, MRFAP1L1, AC073476.4, ASB5, PLS1, LOC124905119, ZNF382, ENSG00000235214, GSK3B-DT, ARPP19, ENSG00000229585, KDM3B, LCA5, PCTP, MCM10, BBS12, AC087190.2, PTCH1,
RAE1, ENSG00000258653, HOGA1, ABL2, PLIN2, PCBP2, RPL30P9, ENSG00000253227, MTMR2, NUDT3, ENSG00000267188, H1-9P, AFG2B, SMCR8, RNY1, LRRC8A, ETV1, ZNF546, GPD1L, HES4, CD34, PLAC9, CSRNP3, PDP1, GTF2A1-AS1
